Organism: Homo sapiens
Source: Harmonizome
Sets of proteins targeted by drugs by data aggregation

## COMPOUND 77 [PMID: 24793884]
Genes: CDK18, CDC7

## COMPOUND 3B [PMID: 23454515]
Genes: DYRK2, DYRK3, DYRK1B, DYRK1A

## JNJ-27141491
Genes: CCR2

## ENCALERET
Genes: CASR

## ADENINE
Genes: TARDBP

## COMPOUND 19 [PMID: 8831774]
Genes: CAPN2

## HSP90 INHIBITOR LAM-003
Genes: FLT3

## MCCG
Genes: GRM7

## 3570-0208 [PMID:19807662]
Genes: FPR1

## Γ-MSH
Genes: MC3R

## NANOBODY NB4
Genes: CASR

## COMPOUND 16 [PMID: 31653597]
Genes: PCSK9

## E-7016
Genes: PARP3, PARP2, PARP1

## COMPOUND 10 [PMID: 15482908]
Genes: GRM5

## PALMATINE CHLORIDE
Genes: RAD52

## CANAVANINE
Genes: EHMT2, CYP3A4

## FARNESYL MONOPHOSPHATE
Genes: LPAR4, LPAR5, LPAR3

## COMPOUND 20 [PMID:12127536]
Genes: GZMB

## BERBAMINE
An isoquinoline that has formula C37H40N2O6. (Chemical Entities of Biological Interest Ontology, CHEBI_3063)
Genes: HSD17B10, CYP3A4

## RECOMBINANT LUTEINIZING HORMONE
Genes: GFAP

## PF-514273
Genes: CNR1

## ESTROGENS, CONJUGATED
Genes: ESR2, ESR1

## ANTI-HER3 MONOCLONAL ANTIBODY GSK2849330
Genes: ERBB3

## GNRH I
Genes: GNRHR

## AESCULIOSIDE IVB
Genes: TOP1

## 3-BICYCLO[2.2.1]HEPT-2-YL-BENZENE-1,2-DIOL
Genes: KCNB1

## NLX-101
Genes: HTR1A

## ALUMINUM SULFATE ANHYDROUS
Genes: IL17F, IL7, IL1R1, EPCAM

## GSK-7975A
Genes: ORAI2, ORAI1

## REMIKIREN
A N-acyl-amino acid that has formula C33H50N4O6S. (Chemical Entities of Biological Interest Ontology, CHEBI_8803)
Genes: REN


Collection: DGIdb Drug Targets 2026
